syndromic microphthalmia 2
Rattus norvegicus, Rat Genome Database disease ontology annotations

A syndromic microphthalmia characterized by ocular defects including microphthalmia, microcornea, and congentital cataract; facial dysmorphism including septate nasal cartilage with high nasal bridge; congenital heart defects, most commonly a septal defect; and dental anomalies, most commonly persistent primary teeth and radiculomegaly that has material basis in mutation in the BCL6 corepressor gene on chromosome Xp11.

Identifier: DOID:0111809
Synonyms: ANOP2; cataract-microphthalmia-radiculomegaly-cardiac septal defect syndrome; cataracts, microphthalmia, radiculomegaly and septal heart defects; MAA2; Marashi Gorlin syndrome; MCOPS2
Parent terms: is a X-linked dominant disease; is a syndromic microphthalmia; is a heart septal defect; is a cataract
Evidence codes: ISO sequence orthology; ISS sequence or structural similarity

Genes annotated directly (1):
- Bcor (BCL6 co-repressor): ISO from OMIM; ISO from ClinVar PMID:14608648; ISO PMID:15004558; 2 more
